normal growth on dipeptide nitrogen source
Schizosaccharomyces pombe, PomBase single-locus phenotype annotations

A vegetative cell population growth phenotype in which cells grow normally (i.e. indistinguishably from wild type) in a medium containing a dipeptide such as Leu-Ala as the nitrogen source.

Identifier: FYPO:0001578
Synonyms: normal cell population growth on dipeptide nitrogen source; normal vegetative cell population growth on dipeptide nitrogen source
Parent terms: is a normal vegetative cell population growth

Genes whose perturbation gives this phenotype (3):
- opt3 (OPT oligopeptide transporter family protein): opt3delta (deletion, cell growth assay) PMID:22226946
- pgt1 (plasma membrane glutathione transmembrane transporter Pgt1): pgt1delta (deletion, cell growth assay) PMID:22226946
- ubr1 (N-end-recognizing protein, UBR ubiquitin-protein ligase E3 Ubr1): ubr1delta (deletion, cell growth assay) PMID:22226946
